Organism: Candida dubliniensis CD36
Source: Gene Ontology annotations
Aspect: molecular function
Evidence codes: IEA electronic annotation

Genes annotated directly (1):
- CD36_22650: enables, IEA

GO term: asparagine synthase (glutamine-hydrolyzing) activity
Catalysis of the reaction: ATP + L-aspartate + L-glutamine = AMP + diphosphate + L-asparagine + L-glutamate.
Identifier: GO:0004066
Parent terms: is a carbon-nitrogen ligase activity, with glutamine as amido-N-donor
